Organism: Homo sapiens
Source: ChEA3 tissue library, adipose
Content: genes co-expressed with the factor in samples of this tissue

Co-expressed genes (300):
TCAP, MUTYH, BCS1L, TSSK6, MOV10L1, RP11-889L3.1, ZNF653, ABHD17AP4, AC012512.1, ENPP7P9, RSU1P1, CTC-329H14.1, RP11-288G3.3, RP5-837J1.1, SP6, GLRX3P2, TOX4P1, SHLD2P2, RP11-608O8.2, KRT8P15, RP11-134E15.2, NXF3, UBE2HP1, RP11-490H24.5, AC004980.7,
OTOGL, CATSPERH, TMC1, RBBP4P1, DNAJB5P1, CALM2P2, RP11-411B6.6, RP11-468E2.2, WFDC11, CTSV, VPS37C, RP11-212P7.1, ZNF689, EPHA1, RAC1P2, SPATA31C1, RAG1, UBE2Q2P16, ESYT3, UNK, REXO1, ACTR5, PDZK1IP1, TRADD, MIGA2,
SNAPC2, SNHG33, TMEM216, BSN, IP6K1, MROH8, DUSP28, GAS2L1, CLK3, DNAJB12, ZNF324, NLRP12, ZNF202, FAM229B, USP20, ZNF77, SLC7A4, C2orf42, FAM86B3P, RP11-69H7.2, GRK4, NME3, GCNT2, TINF2, SUPT16HP1,
CST7, MAP1S, KCTD6, CGAS, LSM5, ANAPC2, HEMGN, SLC10A3, TTC13, DNAJB6, GATA2, LSM7, FKBP9P1, CTD-3092A11.1, SIPA1, PEX14, TMEM130, RWDD2A, MANSC1, ZNF14, MAPK7, FZD3, PLA2G4E, GRAMD4, NPIPA7,
SPDYE6, ZNF551, MXD4, ZNF646, TBC1D20, CCN3, CYBC1, PRKRIP1, DGCR5, BYSL, AMIGO1, AGAP3, AP5Z1, DPP9, DDI2, HSD3BP5, RMND5B, FTH1P2, INTS5, ABHD11, NDC80, DTX1, POLB, WASH6P, NR1H2,
DUSP7, SLC35D4, FNTB, ITGA2B, CHD7, STK11, KMT5A, PHAF1, MEPCE, FAM220A, ULK1, RP11-111M22.2, OGFOD3, ANKRD42, PAQR5, HOXA3, DPP7, ARPC5L, DNM1P46, SYT2, AKIP1, THAP4, MED16, LAT, HOXB4,
GIPC1, COQ7, SCAF1, TMC2, RALGPS1, BLOC1S5, MRPL21, PACSIN2, HPS1, PALM2AKAP2, USHBP1, SMIM10L1, SCHIP1, LTBR, GSK3A, EXOC3, SLC10A5, MAPK8IP3, SRRD, DNAAF10, IHO1, GLUD2, MOV10, MGAT3, UIMC1,
H2AC25, SLC9B2, ZNF391, NCKAP5L, RFLNB, BCKDK, GPN2, MED23, CTDSP1, NEDD4L, ARSK, HIC1, SIRPB2, NPDC1, R3HCC1L, GALNT11, RANBP10, DEDD, CRTC3, TMEM259, LTBP4, ITGB4, REPIN1, DGKZ, PITPNM1,
ABHD17A, NEU3, KIFC2, TMEM184B, TAOK2, ING1, KCTD2, SLC38A10, SOD3, SPSB3, IMP3, FTSJ1, SSBP4, NOXA1, RHOT2, ZXDC, TAF11, TTC4, GRWD1, GTF2H5, L3MBTL3, LOC440461, MIB2, CDC37, VRK2,
MRPL3, SIGIRR, ARHGAP11B, HDAC10, ARRDC1, SLC8B1, IDUA, CPLX1, ZDHHC8, TELO2, TBC1D24, COL18A1, CRIP2, LIME1, H1-10, NHERF2, UCKL1, RP11-226E21.4, MGRN1, CYB561, PPDPF, AAAS, PARP10, GSDMD, SPPL2B,
RAB11B, PAXX, GLI4, SLC75A1, PFKL, PM20D2, TCIRG1, IRF2BPL, LZTS2, TCF25, EGFL7, C1orf159, ZFYVE21, NISCH, CENPB, LAMA5, INPP5E, CST3, ZNF865, LRP3, ZNF234, HOXD8, SENP3, FBXL6, UTP14A,
ZFTRAF1, PIM3, STARD5, ZNF358, TXNDC16, SCNN1D, KANK3, XYLT2, SF3A2, VWA1, TMEM198B, PARP11, RFNG, CIMAP1B, CFD, TBC1D31, CPTP, TMEM175, GUSBP1, SLC49A4, ZDHHC16, PGAP6, RP4-583P15.15, DISC1, SLC2A4RG

Transcription factor: HES4 (hes family bHLH transcription factor 4)
